MPP7-DLG1-LIN7 complex (GO:0097025)
Homo sapiens, miEAA, GO Annotations indirect mature

microRNAs (60):
hsa-miR-4698 hsa-miR-3908 hsa-miR-7854-3p hsa-miR-484 hsa-miR-543 hsa-miR-8054 hsa-miR-3646 hsa-miR-922 hsa-miR-421 hsa-miR-21-5p hsa-miR-7162-3p hsa-miR-4291 hsa-miR-107 hsa-miR-103a-3p hsa-miR-101-3p hsa-miR-3617-3p hsa-miR-3143 hsa-miR-34a-3p hsa-miR-3929 hsa-miR-30b-5p hsa-miR-335-5p hsa-miR-1252-3p hsa-miR-214-3p hsa-miR-30e-5p hsa-miR-30a-5p
hsa-miR-3190-3p hsa-miR-4786-3p hsa-miR-127-5p hsa-miR-3155b hsa-miR-9-3p hsa-miR-7160-5p hsa-miR-374a-5p hsa-miR-5582-3p hsa-miR-199a-5p hsa-miR-548av-5p hsa-miR-548k hsa-miR-3619-5p hsa-miR-30d-5p hsa-miR-6079 hsa-miR-155-5p hsa-miR-761 hsa-miR-6134 hsa-miR-1-3p hsa-miR-665 hsa-miR-6828-5p hsa-miR-218-5p hsa-miR-30c-5p hsa-miR-22-3p hsa-miR-16-5p hsa-miR-106b-5p
hsa-miR-4478 hsa-miR-671-5p hsa-miR-302c-5p hsa-miR-124-3p hsa-miR-32-5p hsa-miR-3185 hsa-miR-3155a hsa-miR-5003-3p hsa-miR-646 hsa-miR-551b-5p
